Acute Kidney Injury
Homo sapiens, Enrichr library PhenGenI Association 2021

Set type: genes mapped to variants associated with a trait
Resource: https://www.ncbi.nlm.nih.gov/gap/phegeni

Genes (9):
BBS9, MGC27382, RPL6P16, LINC00895, GRM7, LMCD1-AS1, IL33, SEPTIN5, ENPP6
